microRNA set: FAM103A1
Species: Homo sapiens
Database: miEAA, miRTarBase mature

microRNAs (34):
hsa-let-7c-5p, hsa-miR-101-3p, hsa-miR-103a-3p, hsa-miR-107, hsa-miR-15a-5p, hsa-miR-15b-5p, hsa-miR-16-5p, hsa-miR-185-5p, hsa-miR-195-5p, hsa-miR-202-3p, hsa-miR-2467-3p, hsa-miR-3159, hsa-miR-34c-3p, hsa-miR-424-5p, hsa-miR-4257, hsa-miR-4306, hsa-miR-4310, hsa-miR-4644, hsa-miR-4698, hsa-miR-4699-3p, hsa-miR-4700-3p, hsa-miR-4799-5p, hsa-miR-497-5p, hsa-miR-548az-5p, hsa-miR-548t-5p,
hsa-miR-586, hsa-miR-595, hsa-miR-6838-5p, hsa-miR-6888-5p, hsa-miR-7112-3p, hsa-miR-7151-3p, hsa-miR-7157-5p, hsa-miR-8063, hsa-miR-922
